Organism: Bos taurus
Source: Gene Ontology annotations
Aspect: molecular function
Evidence codes: ISS sequence or structural similarity

Genes annotated directly (1):
- CYRIB (CYFIP related Rac1 interactor B): enables, ISS

GO term: MHC class Ib protein binding, via antigen binding groove
Binding to a major histocompatibility complex class Ib molecules via the antigen binding groove.
Identifier: GO:0023030
Parent terms: is a MHC class Ib protein binding; part of MHC class Ib protein complex binding
